Organism: Saccharomyces cerevisiae
Source: TFLink, small-scale evidence

Targets (34):
- AGA1 (Aga1p): array technology/partial DNA sequence identification by hybridization,chromatin immunoprecipitation array,chromatin immunoprecipitation assay,northern blot,reverse transcription pcr [Yeastract]; PMID 20118212, 15343339, 10535956, 20237471, 29695607, 16880382 and 7 more
- AQY2 (Aqy2p): array technology/partial DNA sequence identification by hybridization,chromatin immunoprecipitation array,tag visualisation by enzyme assay [Yeastract]; PMID 10535956, 17638031, 24170807, 19889095
- CLN1 (cyclin CLN1): array technology/partial DNA sequence identification by hybridization,chromatin immunoprecipitation array,chromatin immunoprecipitation assay,northern blot [Yeastract]; PMID 20118212, 12399584, 15343339, 10535956, 17638031, 12732146 and 3 more
- ERG11 (sterol 14-demethylase): array technology/partial DNA sequence identification by hybridization,chromatin immunoprecipitation array,chromatin immunoprecipitation assay,tag visualisation by enzyme assay [Yeastract]; PMID 20333241, 24170807, 16449570, 19159457, 26448198
- FAR1 (cyclin-dependent protein serine/threonine kinase inhibiting protein FAR1): array technology/partial DNA sequence identification by hybridization,chromatin immunoprecipitation array,chromatin immunoprecipitation assay,northern blot [Yeastract]; PMID 20118212, 15343339, 10535956, 20237471, 8649392, 12123285 and 3 more
- FIG1 (Fig1p): array technology/partial DNA sequence identification by hybridization,chromatin immunoprecipitation array,chromatin immunoprecipitation assay,reverse transcription pcr [Yeastract]; PMID 20118212, 15343339, 10535956, 20237471, 29695607, 16880382 and 4 more
- FLO10 (Flo10p): array technology/partial DNA sequence identification by hybridization,chromatin immunoprecipitation array,chromatin immunoprecipitation assay,northern blot,reverse transcription pcr [Yeastract]; PMID 30096860, 20237471, 17638031, 20333241, 24170807, 19502582 and 1 more
- FLO11 (Flo11p): array technology/partial DNA sequence identification by hybridization,chromatin immunoprecipitation array,chromatin immunoprecipitation assay,northern blot,quantitative reverse transcription pcr,reverse transcription pcr,tag visualisation by enzyme assay,tag visualisation by fluorescence [Yeastract]; PMID 20118212, 15169867, 15466424, 10535956, 17638031, 20237471 and 9 more
- FUS1 (Fus1p): array technology/partial DNA sequence identification by hybridization,chromatin immunoprecipitation array,chromatin immunoprecipitation assay,northern blot,reverse transcription pcr,tag visualisation by enzyme assay [Yeastract]; PMID 20118212, 20237471, 16880382, 19439450, 21231968, 19369942 and 14 more
- IME1 (transcription factor IME1): chromatin immunoprecipitation array,chromatin immunoprecipitation assay,synthetic genetic analysis [Yeastract]; PMID 24236068, 17638031, 20237471, 24170807, 19159457
- KAR3 (Kar3p): array technology/partial DNA sequence identification by hybridization,chromatin immunoprecipitation assay,electrophoretic mobility shift assay [Yeastract]; PMID 10535956, 20237471, 16880382, 24170807, 17101777
- KAR4 (Kar4p): array technology/partial DNA sequence identification by hybridization,chromatin immunoprecipitation array,chromatin immunoprecipitation assay,northern blot,reverse transcription pcr [Yeastract]; PMID 8754797, 12399584, 15343339, 10535956, 20237471, 24170807 and 2 more
- KSS1 (mitogen-activated serine/threonine-protein kinase KSS1): array technology/partial DNA sequence identification by hybridization,chromatin immunoprecipitation array,chromatin immunoprecipitation assay,tag visualisation by enzyme assay [Yeastract]; PMID 10535956, 17638031, 20237471, 24170807, 19439450, 19159457
- MFA1 (mating pheromone a): array technology/partial DNA sequence identification by hybridization,chromatin immunoprecipitation array,electrophoretic mobility shift assay,northern blot [Yeastract]; PMID 20118212, 2668945, 15343339, 10535956, 16880382, 20333241 and 2 more
- MFA2 (mating pheromone a): array technology/partial DNA sequence identification by hybridization,chromatin immunoprecipitation array,chromatin immunoprecipitation assay,electrophoretic mobility shift assay,northern blot,tag visualisation by enzyme assay [Yeastract]; PMID 8497278, 2668945, 15343339, 10535956, 20237471, 16880382 and 3 more
- MSB2 (Msb2p): array technology/partial DNA sequence identification by hybridization,chromatin immunoprecipitation array,chromatin immunoprecipitation assay,quantitative reverse transcription pcr,tag visualisation by enzyme assay [Yeastract]; PMID 20118212, 12399584, 15343339, 10535956, 17638031, 20237471 and 7 more
- NFG1 (Nfg1p): array technology/partial DNA sequence identification by hybridization,chromatin immunoprecipitation assay,tag visualisation by enzyme assay [Yeastract]; PMID 10535956, 20237471, 16880382, 20333241, 24170807, 19439450 and 1 more
- OCH1 (initiation-specific alpha-1,6-mannosyltransferase): chromatin immunoprecipitation assay,reverse transcription pcr [Yeastract]; PMID 30096860, 24170807, 19159457
- OSH3 (oxysterol-binding protein related protein OSH3): array technology/partial DNA sequence identification by hybridization,western blot [Yeastract]; PMID 10535956, 12054531, 24170807
- PGU1 (endo-polygalacturonase): array technology/partial DNA sequence identification by hybridization,chromatin immunoprecipitation array,chromatin immunoprecipitation assay,genetic interference,tag visualisation by enzyme assay [Yeastract]; PMID 20118212, 12399584, 19840115, 20237471, 12455687, 24170807 and 1 more
- PHD1 (Phd1p): array technology/partial DNA sequence identification by hybridization,chromatin immunoprecipitation array,chromatin immunoprecipitation assay,footprinting [Yeastract]; PMID 22124158, 10535956, 20237471, 17638031, 16880382, 24170807 and 2 more
- PIS1 (CDP-diacylglycerol--inositol 3-phosphatidyltransferase): tag visualisation by enzyme assay [Yeastract]; PMID 15755922, 24170807
- PRM1 (pheromone-regulated protein PRM1): array technology/partial DNA sequence identification by hybridization,chromatin immunoprecipitation array,chromatin immunoprecipitation assay,tag visualisation by enzyme assay [Yeastract]; PMID 20118212, 12399584, 15343339, 20237471, 16880382, 28986257 and 4 more
- PRM3 (pheromone-regulated protein PRM3): array technology/partial DNA sequence identification by hybridization,chromatin immunoprecipitation array,chromatin immunoprecipitation assay,reverse transcription pcr [Yeastract]; PMID 20118212, 12399584, 15343339, 10535956, 20237471, 16880382 and 5 more
- PRY2 (sterol-binding protein): array technology/partial DNA sequence identification by hybridization,chromatin immunoprecipitation array,chromatin immunoprecipitation assay,reverse transcription pcr [Yeastract]; PMID 30096860, 15343339, 10535956, 20237471, 20333241, 12732146 and 2 more
- STE2 (alpha-factor pheromone receptor STE2): array technology/partial DNA sequence identification by hybridization,chromatin immunoprecipitation array,chromatin immunoprecipitation assay,electrophoretic mobility shift assay,northern blot [Yeastract]; PMID 12399584, 15343339, 10535956, 20237471, 16880382, 8649392 and 6 more
- STE3 (Ste3p): chromatin immunoprecipitation assay,northern blot,tag visualisation by enzyme assay [Yeastract]; PMID 24170807, 3280969, 20237471, 1905781
- STE6 (ATP-binding cassette a-factor transporter STE6): array technology/partial DNA sequence identification by hybridization,chromatin immunoprecipitation array,chromatin immunoprecipitation assay,northern blot [Yeastract]; PMID 15343339, 10535956, 20237471, 12732146, 24170807, 3280969
- STO1 (Sto1p): array technology/partial DNA sequence identification by hybridization,chromatin immunoprecipitation array,chromatin immunoprecipitation assay,tag visualisation by enzyme assay [Yeastract]; PMID 23223039, 15343339, 10535956, 20237471, 17638031, 12732146 and 3 more
- SUT1 (Sut1p): chromatin immunoprecipitation array,chromatin immunoprecipitation assay,tag visualisation by enzyme assay [Yeastract]; PMID 23223039, 15343339, 20237471, 17638031, 12732146, 24170807 and 2 more
- SUT2 (Sut2p): chromatin immunoprecipitation array,chromatin immunoprecipitation assay,tag visualisation by enzyme assay [Yeastract]; PMID 24170807, 17638031, 19159457, 26448198
- TEC1 (Tec1p): array technology/partial DNA sequence identification by hybridization,chromatin immunoprecipitation array,chromatin immunoprecipitation assay,footprinting,western blot [Yeastract]; PMID 12399584, 9036858, 15343339, 10535956, 20237471, 17638031 and 6 more
- TIP1 (putative lipase): chromatin immunoprecipitation array,chromatin immunoprecipitation assay,reverse transcription pcr [Yeastract]; PMID 30096860, 20237471, 17638031, 24170807, 19159457
- TIP20 (Tip20p): array technology/partial DNA sequence identification by hybridization,chromatin immunoprecipitation array,chromatin immunoprecipitation assay,reverse transcription pcr [Yeastract]; PMID 30096860, 10535956, 20237471, 17638031, 24170807, 19159457

Transcription factor: STE12 (homeodomain family transcription factor STE12)
